# PADI2

Organism: Homo sapiens
Source: miEAA, miRTarBase mature

microRNAs (24):
- hsa-miR-204-5p
- hsa-miR-211-5p
- hsa-miR-2467-3p
- hsa-miR-3128
- hsa-miR-3158-5p
- hsa-miR-3667-3p
- hsa-miR-3678-3p
- hsa-miR-4418
- hsa-miR-4643
- hsa-miR-4713-5p
- hsa-miR-4728-5p
- hsa-miR-4755-5p
- hsa-miR-5006-3p
- hsa-miR-5088-3p
- hsa-miR-509-3-5p
- hsa-miR-509-5p
- hsa-miR-623
- hsa-miR-629-3p
- hsa-miR-6734-3p
- hsa-miR-6795-3p
- hsa-miR-6826-3p
- hsa-miR-6867-3p
- hsa-miR-6887-3p
- hsa-miR-8485
